# RP11-388M20.7

Organism: Homo sapiens
Source: miEAA, NPInter precursor

microRNAs (11):
hsa-mir-451a, hsa-mir-6838, hsa-mir-29c, hsa-mir-191, hsa-mir-24-1, hsa-mir-98, hsa-mir-216b, hsa-mir-222, hsa-mir-411, hsa-mir-206, hsa-mir-150
